decreased subchondral bone mineral content
Mus musculus, Mouse Genome Informatics, Mammalian Phenotype annotations of single-gene genotypes

decreased amount (usually in grams/cm) of bone mineral divided by a bone-scanned area in the bone region of the epiphysis that provides underlying mechanical and physiological support for the cartilage of joint articular surfaces

Identifier: MP:0014025
Synonyms: decreased subchondral BMC; reduced subchondral bone mineral content
Parent terms: is a decreased bone mineral content

Genes whose perturbation gives this phenotype (1):
- Mbtps2 (membrane-bound transcription factor peptidase, site 2): Mbtps2<em1Sapo>/Mbtps2<+> PMID:37797712
